Organism: Homo sapiens
Source: Gene Ontology annotations
Aspect: biological process
Evidence codes: IEA electronic annotation

Genes annotated directly: involved in, IEA (11):
CYBB, SH3RF1, WNK4, STK39, CYBA, INHBA, CARD9, PTPRC, RPL27, PARP1, SLC12A3

Further genes annotated to more specific terms (6):
SCNN1B HCN2 SCNN1A SCNN1G SCNN1D AIFM1

GO term: response to aldosterone
Any process that results in a change in state or activity of a cell or an organism (in terms of movement, secretion, enzyme production, gene expression, etc.) as a result of an aldosterone stimulus.
Identifier: GO:1904044
Parent terms: is a response to mineralocorticoid; is a response to alcohol; is a response to ketone
Child terms with annotated genes: cellular response to aldosterone (6)
